microRNA set: GO0002860 positive regulation of natural killer cell mediated cytotoxicity directed against tumor cell target
Species: Homo sapiens
Database: miEAA, miRWalk GO mature

microRNAs (6):
hsa-let-7b-5p, hsa-miR-16-5p, hsa-miR-26b-5p, hsa-miR-320a-3p, hsa-miR-335-5p, hsa-miR-615-3p
